Adenylosuccinate Lyase Deficiency
Homo sapiens, SMPDB, Enrichment Map gene sets

Identifier: SMP0000167

Genes (37):
ADA, ADCY2, ADSL, ADSS2, AK1, AMPD1, APRT, ATAD1, ATIC, DGUOK, ENTPD5, ENTPD8, GART, GDA, GMPR, GMPS, GUCY1A2, GUCY1B1, GUK1, HPRT1, IMPDH1, ITPA, NME6, NT5C2, NUDT2,
NUDT5, PAICS, PDE10A, PDE4D, PFAS, PNP, PPAT, PRPS1L1, RRM1, RRM2, TXN, XDH
